Organism: Mus musculus
Source: Enrichr library MGI Mammalian Phenotype Level 4 2024
Set type: genes associated with a phenotype
Resource: http://www.informatics.jax.org/

Genes (9):
- Apc (APC, WNT signaling pathway regulator)
- Cdx2 (caudal type homeobox 2)
- Fem1a (fem 1 homolog a)
- Mcm2 (minichromosome maintenance complex component 2)
- Msh2 (mutS homolog 2)
- Pten (phosphatase and tensin homolog)
- Smad4 (SMAD family member 4)
- Stk11 (serine/threonine kinase 11)
- Trp53 (transformation related protein 53)

Gene set: Colon Polyps MP:0003269
